Organism: Gallus gallus
Source: Gene Ontology annotations
Aspect: biological process
Evidence codes: IEA electronic annotation

Genes annotated directly (1):
- ZIC3 (Zic family member 3): involved in, IEA

GO term: paraxial mesoderm development
The process whose specific outcome is the progression of the paraxial mesoderm over time, from its formation to the mature structure. The paraxial mesoderm is the mesoderm located bilaterally adjacent to the notochord and neural tube.
Identifier: GO:0048339
Parent terms: is a mesoderm development; is a mesenchyme development
